GO term: skin epidermis development
Species: Danio rerio
Database: Gene Ontology annotations
Description: The process whose specific outcome is the progression of the skin epidermis over time, from its formation to the mature structure.
Identifier: GO:0098773
Parent terms: is a epidermis development; is a epithelium development; part of skin development
Child terms with annotated genes: limb epidermis development (1); establishment of skin barrier (5)
Aspect: biological process
Evidence codes: IGI genetic interaction; ISS sequence or structural similarity

Genes annotated directly (2):
- slc39a7 (solute carrier family 39 member 7): involved in, ISS
- llgl2 (LLGL scribble cell polarity complex component 2): acts upstream of or within, IGI with ZFIN:ZDB-GENO-151015-18, ZFIN:ZDB-MRPHLNO-050817-1 PMID:26110643

Further genes annotated to more specific terms (6):
- dspa (desmoplakin a)
- dspb (desmoplakin b)
- llgl1 (LLGL scribble cell polarity complex component 1)
- pleca (plectin a)
- plecb (plectin b)
- popdc1 (popeye domain cAMP effector 1)
